GO term: smooth muscle hyperplasia
Species: Gallus gallus
Database: Gene Ontology annotations
Description: A process, occurring in smooth muscle, in which there is an increase in cell number by cell division, often leading to an increase in the size of an organ.
Identifier: GO:0014806
Parent terms: is a smooth muscle adaptation; is a muscle hyperplasia
Aspect: biological process
Evidence codes: IEA electronic annotation

Genes annotated directly (1):
- NOS3 (nitric oxide synthase 3): involved in, IEA
